microRNA set: DEPDC5
Species: Homo sapiens
Database: miEAA, miRTarBase mature

microRNAs (2):
- hsa-miR-335-5p
- hsa-miR-331-3p
